Bruck syndrome
Homo sapiens, Rat Genome Database disease ontology annotations

A syndrome characterized by a combination of multiple joint contractures and osteogenesis imperfecta.

Identifier: DOID:0060231
Synonyms: osteogenesis imperfecta with congenital joint contractures
Parent terms: is a arthrogryposis multiplex congenita; is a osteogenesis imperfecta; is a syndrome
Child terms with annotated genes: Bruck Syndrome 2 (1); Bruck Syndrome 1 (1)
Evidence codes: IAGP association of genotype and phenotype; ISS sequence or structural similarity

Genes annotated directly (2):
- FKBP10 (FKBP prolyl isomerase 10): IAGP from ClinVar PMID:16199547
- PLOD2 (procollagen-lysine,2-oxoglutarate 5-dioxygenase 2): IAGP from ClinVar PMID:22689593; IAGP from ClinVar PMID:25086671; IAGP from ClinVar PMID:25741868; 2 more
